Set: activating transcription factor binding (GO:0033613)
Species: Saccharomyces cerevisiae
Database: YeastEnrichr library GO Molecular Function 2018
Set type: genes annotated to a Gene Ontology molecular function

Genes (24):
SPT15, MET28, MET32, SNF2, GRX4, THI3, MOT3, GAL80, MCM1, SNF5, BMH1, GRX3, HAP4, SWI1, TAF6, SIN4, ADR1, GCR2, SRB4, GAL11, TAF12, TAF4, CBF1, PGD1
